# acetyl-CoA metabolic process (GO:0006084)

Organism: Danio rerio
Source: FishEnrichr library GO Biological Process GeneRIF Predicted zscore
Set type: genes predicted for the term from their co-expression with genes already linked to it

Genes (113):
tor1, rhol, nanog, cenpw, ddx27, tp53, snu13b, ccne1, sass6, plrg1, dkc1, tbp, unga, sae1, vrtn, rap1aa, ruvbl2, fbxo5, bmp15, smad5, larp7, mkks, sall4, nxt2, sox3,
cdk9, kri1, asz1, arf5, cdk2, pou5f3, tbx16, gle1, foxi1, bmb, tdgf1, prmt6, cfdp1, hells, dpy30, her5, brd2a, ccnd1, sox19a, smyd5, ssrp1a, mos, hdac1, fbl, cdc25b,
znf385c, bmp2b, esco2, dhx16, foxh1, slc43a1a, mapk14a, desi2, vox, snw1, gmnn, leo1, nop10, stm, eif4ebp3l, elavl1a, ezh2, cyp11a1.1, ctcf, polr1d, mespba, ncaph, gdf9, mespaa, snai1a,
ninl, plk1, cdt1, orai1b, metap2b, gdf3, her7, pcna, zar1, dtl, cnot8, dhfr, gsc, cd209, nipblb, gemin2, gar1, asb11, dvl2, elavl2, caprin2, apela, vgll4l, smn1, med10,
cxcr4a, aurka, uhrf1, aurkb, ddx39ab, lpar2b, ruvbl1, rac1a, qtman, zgc:162025, ofd1, nucleolin, selenoh
